Organism: Macaca mulatta
Source: Gene Ontology annotations
Aspect: biological process
Evidence codes: IEA electronic annotation

Genes annotated directly (2):
- DNMT1 (DNA methyltransferase 1): involved in, IEA
- IGF1 (insulin like growth factor 1): involved in, IEA

GO term: negative regulation of vascular associated smooth muscle cell apoptotic process
Any process that stops, prevents or reduces the frequency, rate or extent of vascular associated smooth muscle cell apoptotic process.
Identifier: GO:1905460
Synonyms: down regulation of vascular associated smooth muscle cell apoptotic process; down regulation of vascular smooth muscle cell apoptotic process; down regulation of VSMC apoptotic process; down-regulation of vascular associated smooth muscle cell apoptotic process; down-regulation of vascular smooth muscle cell apoptotic process; down-regulation of VSMC apoptotic process
Parent terms: is a negative regulation of smooth muscle cell apoptotic process; is a regulation of vascular associated smooth muscle cell apoptotic process
Regulates: negatively regulates vascular associated smooth muscle cell apoptotic process
